Organism: Bos taurus
Source: Gene Ontology annotations
Aspect: biological process
Evidence codes: IBA biological aspect of ancestor; IEA electronic annotation

Genes annotated directly (3):
- ARHGAP35 (Rho GTPase activating protein 35): involved in, IEA
- B4GALT6 (beta-1,4-galactosyltransferase 6): involved in, IEA
- SPAST (spastin): involved in, IBA

Further genes annotated to more specific terms (6):
- KIFBP (kinesin family binding protein)
- C5H12orf57 (chromosome 5 C12orf57 homolog)
- SPTBN4 (spectrin beta, non-erythrocytic 4)
- EPHA4 (EPH receptor A4)
- PAFAH1B1 (platelet activating factor acetylhydrolase 1b regulatory subunit 1)
- NFIB (nuclear factor I B)

GO term: central nervous system neuron axonogenesis
Generation of a long process from a neuron whose cell body resides in the central nervous system. The process carries efferent (outgoing) action potentials from the cell body towards target cells.
Identifier: GO:0021955
Parent terms: is a axonogenesis; part of central nervous system neuron development
Child terms with annotated genes: central nervous system projection neuron axonogenesis (6)
